levetiracetam
Homo sapiens, DrugCentral

Targets (4):
- SCN1A (sodium voltage-gated channel alpha subunit 1): ion channel
- SV2A (synaptic vesicle glycoprotein 2A): modulator; mechanism of action; pKi 6.1; transporter
- CACNA1G (calcium voltage-gated channel subunit alpha1 G): ion channel
- CA1 (carbonic anhydrase 1): enzyme
